Organism: Homo sapiens
Source: Comparative Toxicogenomics Database

Marker or mechanism genes (4):
- FAS (Fas cell surface death receptor): PMID 10716473
- IL6 (interleukin 6): PMID 10716473
- PRL (prolactin): PMID 18926768
- TNF (tumor necrosis factor): PMID 10716473

Disease: Pregnancy Complications, Cardiovascular
Identifier: MESH:D011249
